Organism: Homo sapiens
Source: Enrichr library DisGeNET
Set type: genes associated with a disease
Resource: https://www.disgenet.org

Genes (26):
BCL2, COMP, DEFA1, DEFA3, F13A1, F2, GJA1, HBA1, HBA2, HGF, ICAM1, IL1B, IL6, ITGAL, ITGB2, KL, MMP9, NRP1, PLAU, PLG, RN7SL263P, SCD, SDC4, SELE, SERPINE1,
VEGFA

Gene set: Leg Ulcer
